# cellular response to thyrotropin-releasing hormone

Organism: Macaca mulatta
Source: Gene Ontology annotations
Aspect: biological process
Evidence codes: IEA electronic annotation

Any process that results in a change in state or activity of a cell (in terms of movement, secretion, enzyme production, gene expression, etc.) as a result of a thyrotropin-releasing hormone (TRH) stimulus. TRH increases the secretion of thyroid-stimulating hormone by the anterior pituitary.

Genes annotated directly (1):
- TSHR (thyroid stimulating hormone receptor): involved in, IEA

Identifier: GO:1905229
Synonyms: cellular response to protirelin
Parent terms: is a cellular response to peptide hormone stimulus; is a response to thyrotropin-releasing hormone
